high-density lipoprotein particle (GO:0034364)
Mus musculus, miEAA, GO Annotations indirect mature

microRNAs (18):
- mmu-miR-20a-5p
- mmu-miR-466f-3p
- mmu-miR-106a-5p
- mmu-miR-466i-3p
- mmu-miR-135a-5p
- mmu-miR-17-5p
- mmu-miR-668-3p
- mmu-miR-495-3p
- mmu-miR-15a-5p
- mmu-miR-329-3p
- mmu-miR-3081-3p
- mmu-miR-3470b
- mmu-miR-541-5p
- mmu-miR-122-5p
- mmu-miR-1192
- mmu-miR-16-5p
- mmu-miR-362-3p
- mmu-miR-200b-3p
